Organism: Homo sapiens
Source: miEAA, GO Annotations indirect mature

microRNAs (27):
hsa-miR-301a-5p, hsa-miR-4653-5p, hsa-miR-5088-3p, hsa-miR-942-5p, hsa-miR-301b-5p, hsa-miR-7110-3p, hsa-miR-6809-3p, hsa-miR-5196-3p, hsa-miR-4793-5p, hsa-miR-6730-3p, hsa-miR-130b-5p, hsa-miR-6817-3p, hsa-miR-3191-5p, hsa-miR-6833-3p, hsa-miR-4768-5p, hsa-miR-3921, hsa-miR-3660, hsa-miR-6870-3p, hsa-miR-6719-3p, hsa-miR-4526, hsa-miR-6749-3p, hsa-miR-4685-3p, hsa-miR-6873-3p, hsa-miR-124-3p, hsa-miR-4753-3p,
hsa-miR-146a-3p, hsa-miR-4287

microRNA set: ADP-ribosylarginine hydrolase activity (GO:0003875)
